Organism: Homo sapiens
Source: Harmonizome dataset NURSA Protein Complexes
Set type: protein complex
Association: protein-protein complex associations by identification of protein in complex recovered using IP-MS
Measurement: protein complex by immuno-precipitation followed by mass spectrometry

Genes (135):
- AP2B1 (adaptor related protein complex 2 subunit beta 1)
- VIM (vimentin)
- RPL3 (ribosomal protein L3)
- RPS14 (ribosomal protein S14)
- RPL11 (ribosomal protein L11)
- RBM39 (RNA binding motif protein 39)
- WIZ (WIZ zinc finger)
- DSG1 (desmoglein 1)
- HNRNPK (heterogeneous nuclear ribonucleoprotein K)
- HSPA6 (heat shock protein family A (Hsp70) member 6)
- DHX9 (DExH-box helicase 9)
- LYZ (lysozyme)
- CCDC88C (coiled-coil and HOOK domain protein 88C)
- RIN1 (Ras and Rab interactor 1)
- MAD1L1 (mitotic arrest deficient 1 like 1)
- RFC4 (replication factor C subunit 4)
- RCAN2 (regulator of calcineurin 2)
- HNRNPA2B1 (heterogeneous nuclear ribonucleoprotein A2/B1)
- FIP1L1 (factor interacting with PAPOLA and CPSF1)
- TRIM28 (tripartite motif containing 28)
- AP2A1 (adaptor related protein complex 2 subunit alpha 1)
- HSPA9 (heat shock protein family A (Hsp70) member 9)
- ARHGAP30 (Rho GTPase activating protein 30)
- DDX5 (DEAD-box helicase 5)
- HNRNPA1 (heterogeneous nuclear ribonucleoprotein A1)
- FAM120B (family with sequence similarity 120 member B)
- ELL2 (elongation factor for RNA polymerase II 2)
- DYNC1H1 (dynein cytoplasmic 1 heavy chain 1)
- AFF1 (ALF transcription elongation factor 1)
- HSPA1B (heat shock protein family A (Hsp70) member 1B)
- WASHC2A (WASH complex subunit 2A)
- RPS28 (ribosomal protein S28)
- FLYWCH2 (FLYWCH family member 2)
- DDX17 (DEAD-box helicase 17)
- TAF6 (TATA-box binding protein associated factor 6)
- SCAF4 (SR-related CTD associated factor 4)
- CSTA (cystatin A)
- HSPA5 (heat shock protein family A (Hsp70) member 5)
- CDK9 (cyclin dependent kinase 9)
- H1-2 (H1.2 linker histone, cluster member)
- SH2D3A (SH2 domain containing 3A)
- KIF2C (kinesin family member 2C)
- ZFP91 (ZFP91 zinc finger protein, atypical E3 ubiquitin ligase)
- HNRNPM (heterogeneous nuclear ribonucleoprotein M)
- CLUH (CLUH binding protein of NUMT mRNA)
- BCAS2 (BCAS2 pre-mRNA processing factor)
- DIDO1 (death inducer-obliterator 1)
- C4B (complement C4B (Chido/Rodgers blood group))
- NELFA (negative elongation factor complex member A)
- NUMA1 (nuclear mitotic apparatus protein 1)
- RTEL1 (regulator of telomere elongation helicase 1)
- NIPSNAP3A (nipsnap homolog 3A)
- B3GLCT (beta 3-glucosyltransferase)
- TUBB4B (tubulin beta 4B class IVb)
- RPLP0 (ribosomal protein lateral stalk subunit P0)
- BCAR3 (BCAR3 adaptor protein, NSP family member)
- RFC3 (replication factor C subunit 3)
- ELAVL1 (ELAV like RNA binding protein 1)
- AGAP3 (ArfGAP with GTPase domain, ankyrin repeat and PH domain 3)
- RPLP1 (ribosomal protein lateral stalk subunit P1)
- DHX15 (DEAH-box helicase 15)
- RALBP1 (ralA binding protein 1)
- REPS1 (RALBP1 associated Eps domain containing 1)
- ACTL6A (actin like 6A)
- BYSL (bystin like)
- BCAR1 (BCAR1 scaffold protein, Cas family member)
- TUBB2A (tubulin beta 2A class IIa)
- GIT1 (GIT ArfGAP 1)
- CNOT1 (CCR4-NOT transcription complex subunit 1)
- CAMSAP3 (calmodulin regulated spectrin associated protein family member 3)
- DMAP1 (DNA methyltransferase 1 associated protein 1)
- RPL8 (ribosomal protein L8)
- FRY (FRY microtubule binding protein)
- YBX1 (Y-box binding protein 1)
- BMP2K (BMP2 inducible kinase)
- REPS2 (RALBP1 associated Eps domain containing 2)
- RPL21 (ribosomal protein L21)
- WASHC4 (WASH complex subunit 4)
- HIP1R (huntingtin interacting protein 1 related)
- AAK1 (AP2 associated kinase 1)
- HCFC1 (host cell factor C1)
- HSP90AA1 (heat shock protein 90 alpha family class A member 1)
- PUF60 (poly(U) binding splicing factor 60)
- ZNF326 (zinc finger protein 326)
- TAF10 (TATA-box binding protein associated factor 10)
- RPS8 (ribosomal protein S8)
- TRIM21 (tripartite motif containing 21)
- RPS3 (ribosomal protein S3)
- WASHC5 (WASH complex subunit 5)
- TUBA1A (tubulin alpha 1a)
- EXOSC6 (exosome component 6)
- H2AZ2 (H2A.Z variant histone 2)
- YWHAG (tyrosine 3-monooxygenase/tryptophan 5-monooxygenase activation protein gamma)
- YWHAB (tyrosine 3-monooxygenase/tryptophan 5-monooxygenase activation protein beta)
- WASHC1 (WASH complex subunit 1)
- MAGED2 (MAGE family member D2)
- TMPO (thymopoietin)
- YWHAE (tyrosine 3-monooxygenase/tryptophan 5-monooxygenase activation protein epsilon)
- TUBB3 (tubulin beta 3 class III)
- FASN (fatty acid synthase)
- TUBA3C (tubulin alpha 3c)
- ZNF408 (zinc finger protein 408)
- HSPA2 (heat shock protein family A (Hsp70) member 2)
- CSE1L (chromosome segregation 1 like)
- TRIM36 (tripartite motif containing 36)
- CKAP5 (cytoskeleton associated protein 5)
- LMNA (lamin A/C)
- DDB1 (damage specific DNA binding protein 1)
- KIFC1 (kinesin family member C1)
- ANKHD1-EIF4EBP3 (ANKHD1-EIF4EBP3 readthrough)
- RPLP2 (ribosomal protein lateral stalk subunit P2)
- FLNA (filamin A)
- CPSF6 (cleavage and polyadenylation specific factor 6)
- CNOT2 (CCR4-NOT transcription complex subunit 2)
- TUBB (tubulin beta class I)
- CCDC86 (coiled-coil domain containing 86)
- PRPH (peripherin)
- EBNA1BP2 (EBNA1 binding protein 2)
- FRYL (FRY like transcription coactivator)
- RPS3A (ribosomal protein S3A)
- ALYREF (Aly/REF export factor)
- SRRM1 (serine and arginine repetitive matrix 1)
- HSPA8 (heat shock protein family A (Hsp70) member 8)
- AFF4 (ALF transcription elongation factor 4)
- RPL29 (ribosomal protein L29)
- NDRG1 (N-myc downstream regulated 1)
- PCBP2 (poly(rC) binding protein 2)
- BAZ1B (bromodomain adjacent to zinc finger domain 1B)
- NCOR1 (nuclear receptor corepressor 1)
- HNRNPU (heterogeneous nuclear ribonucleoprotein U)
- MLLT1 (MLLT1 super elongation complex subunit)
- TUBA3E (tubulin alpha 3e)
- ACTG2 (actin gamma 2, smooth muscle)
- CAPZB (capping actin protein of muscle Z-line subunit beta)
- CNOT12 (CCR4-NOT transcription complex subunit 12)

Gene set: BL699 (DIDO1)
